Organism: Homo sapiens
Source: miEAA, miRWalk Organs mature

microRNAs (5):
- hsa-let-7f-5p
- hsa-miR-98-5p
- hsa-let-7d-5p
- hsa-let-7g-5p
- hsa-let-7i-5p

microRNA set: Mucus
